# Noonan syndrome SOS1

Organism: Homo sapiens
Source: Enrichr library Rare Diseases AutoRIF Gene Lists
Set type: genes associated with a disease
Resource: https://amp.pharm.mssm.edu/geneshot/

Genes (51):
A2ML1 ACR ACVR1 AHR AMH BRAF CBL CCND1 CIC COL3A1 CPTP CR2 EGF ELK1 GRB2 HP HRAS IGF1 IGFBP3 INS ITGB8 JAK2 KRAS LBH LZTR1
MAK MAP2K1 MAP2K2 NCOR1 NF1 NRAS PIP PRRX2 PTPN1 PTPN11 PTPN2 PUF60 RAC1 RAF1 RIT1 SH3BP2 SHOC2 SOS1 SOS2 SPRED1 SPRY1 STAT3 STAT5B TP53 TP63
VPS28
